Curated Gene Ontology annotations of one organism
Evidence codes: ISS sequence or structural similarity

adenylate cyclase-activating G protein-coupled receptor signaling pathway (biological process, GO:0007189)
- VIP (Glucagon / GIP / secretin / VIP family domain-containing protein): involved in, ISS (occurs in cerebral cortex)

mRNA stabilization (biological process, GO:0048255)
- VIP: involved in, ISS

prolactin secretion (biological process, GO:0070459)
- VIP: involved in, ISS

Organism: Lonchura oryzivora
